Organism: Homo sapiens
Source: miEAA, miRPathDB GO Biological process mature

microRNAs (3):
- hsa-miR-34a-5p
- hsa-miR-451a
- hsa-miR-550a-3p

microRNA set: early endosome to late endosome transport
